Organism: Homo sapiens
Source: ChEA3 tissue library, pancreas
Content: genes co-expressed with the factor in samples of this tissue

Co-expressed genes (300):
FAM216A SLBP MTFR2 UBE2A SNRPA1 FBXO5 RFC5 KATNA1 SUPV3L1 PDCD2L ZWILCH CHRAC1 TIMM8A TIMM21 CDC25C NUDT1 CACYBP ECD RFC4 PNO1 STOML2 OIP5 DTYMK PARP2 PMS2P1
UBE2T CEP19 AUNIP MAD2L1 GLA SRSF7 GGH CDK7 BCCIP RAD51 MALSU1 CEP57L1 KPNA2 RFC2 CCNB1 PDCL3 TIMM23 UBE2G1 MRPL37 TMEM177 DCUN1D5 SUV39H2 KNSTRN MIS18A CENPN
SNRPC PCOLCE2 HDAC8 BUB3 RPF2 C1QBP SNRNP40 PIMREG PCLAF CCNB2 C9orf40 PIM2 GGCT RPP40 TBCE CENPA LYAR NUP37 C5orf34 CENPH PARPBP DCAF13 MRPS10 ANP32E BIRC5
TIMCC EXOSC3 NCBP2 PSMD11 SMNDC1 PTTG1 NIFK SMN1 RNASEH2A RUVBL1 MTERF3 ZC3HC1 WDR53 HYLS1 SLC25A5 MRPS22 EOLA2 PRIM1 GLRX3 CENPW C4orf46 DCTPP1 AURKB PPWD1 CKS1B
BRIX1 RAE1 WDR76 PPIH STAG3L4 USP39 PSMG1 CABYR MRM3 AIMP2 THOC3 MRPL18 SMS MRPL15 MRM2 ARL6IP6 RIOK1 RTN4IP1 ECHDC1 ACTL6A CCNE2 NEK2 TOMM5 MRPL58 CSTF2
SGO1 CDCA8 CCNE1 TEFM RPA1 RAN TRIP13 GINS2 PHB1 UBE2V2 ZNF280C NFYB TIPIN CENPL RPS2P32 UQCRFS1 SPDL1 MRPS9 L3HYPDH NDC80 UBE2C MND1 CDC123 TYMS COQ2
CHCHD6 PDZD11 CENPK RDM1 NME1 PDRG1 CFAP298 POLE3 HACD1 PSMA2 AIRIM PMS2P4 TFB1M LIN9 TMA16 ITGB1BP1 MRPL47 ILF2 TRMT11 TATDN1 GLO1 DBF4 MAD2L2 CCT4 EIF4A3
EXO5 AURKA EXOSC7 MRPL9 RBFA MEMO1 VRK1 HENMT1 PSMC3IP PAK1IP1 TMEM11 DAP3 HCCS EBNA1BP2 YARS2 PSRC1 NOP58 PSMD4 HMCES MIX23 STMN1 CDC20 MRPL11 NUSAP1 FAIM
ZNF215 STRA13 UCHL5 CPSF3 APOO LSM5 LRR1 CHCHD4 RPP30 IDH3B NIT2 CCNA2 SLC35G1 SAAL1 TMEM69 DPY19L2P3 ZWINT ZCCHC9 HUS1 MELK RAD54B JPT1 TRAIP HPRT1 LL22NC03-80A10.6
UTP18 PMS2P10 HSPE1 C18ORF21 MRPS2 FARSB TACO1 GTF3C6 SLC25A15 NSMCE4A TSEN34 NIF3L1 SHCBP1 HAUS1 DNA2 TRMT10C NUDT19 DNAJC9 ECE2 MRPS7 RANBP1 PRMT3 C1orf52 MAIP1 ERCC6L
NIP7 MRPS6 NCAPH ZNF584 DNAJB6 FXN FARS2 GMNN DEPDC1 ATIC OLA1 CDCA3 UBE2L3 EME1 NUDCD1 DSN1 IMP4 PDCD5 WRAP53 COA4 ACOT7 PWP1 ADORA2B UPK1A MAD2L1BP
PSMD14 ORC1 TOMM22 FASTKD3 ALG8 PRDX6 POLR1C ALKBH2 CKAP2 ASF1A EED SDHB GCSH ADSL TAF9 RFC3 MRPS15 KIF20A NPM1 UMPS PRIM2 PPIA PARL RAD54L ISY1

Transcription factor: TBP (TATA-box binding protein)
